EPHA1 (EPH receptor A1)
Homo sapiens, KEA3, ARCHS4.coexp library

Content: genes co-expressed with the kinase across public RNA-seq samples

Co-expressed genes (300):
AASS, ABHD12B, ABRACL, ACVR2B, ADAMTS19, AHCY, AK4, AKIRIN1, ALDH7A1, ALPL, ANKRD18CP, ANKS6, ANOS1, AP1M2, APELA, ARHGEF16, ARHGEF19, ARHGEF34P, ARHGEF35, ARHGEF5, ARID3B, ATXN3, AXIN2, B3GALT5, B3GNT7,
BCAT1, BEND3, BEND4, BMPR1A, BUB1B, C13orf42, CARHSP1, CBLC, CBS, CBX2, CCNG1, CD24, CDC25A, CDC42BPG, CDC6, CDCA7L, CDH1, CDH3, CDYL, CECR2, CGN, CGNL1, CHAF1A, CHEK1, CHST4,
CIB2, CLDN6, CLDN7, CLN8, CNMD, CNN2, COL18A1, COL26A1, CORO2A, CRIP3, CRIPTO, CRIPTO3, CRYBG2, CTBP2, CYP2S1, DGKK, DMKN, DNA2, DNMT3A, DNMT3B, DPPA4, DSC2, DSCC1, DSG2, EIF2AK4,
EPCAM, EPHB4, EPHX3, ERVMER34-1, ESRP1, ESRP2, ETV4, F11R, FAM124A, FBN3, FGFR1, FGFR4, FLVCR1, FOXD3, FOXH1, FRAS1, FZD7, G3BP1, GABRB3, GALNT7, GCNT2, GINS1, GJA1, GJC1, GLB1L3,
GLDC, GPC4, GPR176, GRHL2, GRID2, GRTP1, GULP1, HAS3, HELLS, HES3, HESX1, HHLA1, HLA-DPB2, HMGA1, HMGB3, HNRNPA1, HNRNPAB, HNRNPM, HSD17B4, HSP90AB1, HSPD1, HTR7, IDH1, IGF2BP1, IGF2BP3,
IL17RD, IPO5, JADE1, JARID2, JPT2, JUP, KCNG3, KCNK5, KDM1A, KDM2B, KDM4A, KLHDC7A, KNOP1, KRTCAP3, L1TD1, LAPTM4B, LARGE2, LARP7, LARS1, LDHB, LIN28A, LIN28B, LOC102724560, LRAT, LRRC8A,
LRRK1, LRRN1, LSR, MAD2L2, MAP7, MARVELD3, MCM3, MDN1, MFAP2, MFGE8, MGST1, MSH2, MSH6, MTA3, N4BP3, NACC1, NANOG, NANOGP8, NASP, NECTIN1, NECTIN2, NFE2L3, NHSL3, NKX1-2, NLGN4X,
NLN, NPM1, NR2F6, NR6A1, NUCLEOLIN, NUDT15, OCLN, PAICS, PALM3, PARP1, PAWR, PCDH1, PELP1, PFAS, PHC1, PHC1P1, PHGDH, PIF1, PKP3, PLA2G3, PLCB3, PLCXD1, PLEKHG4B, PMM2, PODXL,
POLR3G, POU5F1, POU5F1B, PPL, PPM1B, PRDM14, PRKCI, PRMT1, PRSS8, PSAT1, PSIP1, PTK7, PTPRF, QPRT, QSER1, RAB17, RAB25, RARG, RASL11B, RBM47, RBPMS, RBPMS2, RCC2, RCOR2, RND2,
ROR1, RPL3, RPL39L, RRAS2, SACK1F, SACK1H, SALL2, SALL4, SCNN1A, SEMA6A, SEPHS1, SET, SFRP1, SFRP2, SINHCAF, SKIL, SLC16A1, SLC25A13, SLC2A3, SLC39A1, SLC39A10, SLC7A3, SMARCC1, SMO, SMPDL3B,
SNRPF, SNRPN, SOX13, SPINT1, SPRY4, SSB, STK26, SUPT16H, SYT6, TCF7L1, TCOF1, TEAD2, TEAD4, TENT5B, TERF1, TGIF1, TJP2, TKT, TRAF4, TRIM28, TRIM71, TRIML2, TTC9, TTLL12, TUNAR,
UGP2, UGT3A2, UNG, USO1, USP28, USP44, USP9X, VASH2, VRTN, VSIG10, WDHD1, WWC2, XRCC5, ZBTB12, ZFP42, ZIC2, ZIC3, ZIC5, ZNF219, ZNF281, ZNF589, ZNF649, ZNF732, ZNF826P, ZSCAN10
